poly-hydroxybutyrate biosynthetic process
Rattus norvegicus, Gene Ontology annotations

The chemical reactions and pathways resulting in the formation of poly-hydroxybutyrate (PHB), a polymer of beta-hydroxybutyrate and a common storage material of prokaryotic cells.

Identifier: GO:0042619
Synonyms: PHB biosynthesis; PHB biosynthetic process; poly-hydroxybutyrate anabolism; poly-hydroxybutyrate biosynthesis; poly-hydroxybutyrate formation; poly-hydroxybutyrate synthesis
Parent terms: is a biosynthetic process; is a poly-hydroxybutyrate metabolic process
Aspect: biological process
Evidence codes: IMP mutant phenotype

Genes annotated directly (1):
- Dgat1 (diacylglycerol O-acyltransferase 1): involved in, IMP PMID:23449193
